# collagen type II trimer (GO:0005585)

Organism: Homo sapiens
Source: miEAA, GO Annotations indirect mature

microRNAs (2):
- hsa-miR-106a-5p
- hsa-miR-29b-3p
